regulation of fungal-type cell wall organization
Nakaseomyces glabratus CBS 138, Gene Ontology annotations

Any process that modulates the rate, frequency or extent of the formation, arrangement of constituent parts, or disassembly of the fungal-type cell wall.

Identifier: GO:0060237
Synonyms: regulation of fungal-type cell wall organisation
Parent terms: is a regulation of cellular component organization; is a regulation of cell wall organization or biogenesis
Regulates: regulates fungal-type cell wall organization
Aspect: biological process
Evidence codes: IEA electronic annotation; IGI genetic interaction

Genes annotated directly (3):
- CAGL0K02343g: acts upstream of or within, IEA
- FUS3 (mitogen-activated serine/threonine-protein kinase FUS3): acts upstream of or within, IGI PMID:39475321
- KSS1 (mitogen-activated serine/threonine-protein kinase KSS1): acts upstream of or within, IGI PMID:39475321
